Phenotype: increased transcription during cellular response to iron
Species: Schizosaccharomyces pombe
Database: PomBase single-locus phenotype annotations
Description: A cellular process phenotype observed in the vegetative growth phase of the life cycle in which transcription occurs to a greater extent than normal during a cellular response to iron ions. All genes, or a specific subset of genes, may be affected.
Identifier: FYPO:0001854
Synonyms: increased transcription during cellular response to iron during vegetative growth; increased transcription during cellular response to iron ion; increased transcription during cellular response to iron ions
Parent terms: is a increased transcription during vegetative growth

Genes whose perturbation gives this phenotype (3):
- frp1 (Fe(3+)-chelate reductase Frp1): frp1(-67--138) (partial_nucleotide_deletion, Not assayed or wild type, reporter gene assay) PMID:8321236
- lkh1 (dual-specificity): lkh1delta (deletion, reporter gene assay) PMID:20200159
- str1 (siderophore-Fe(3+) transporter Str1): str1-promoter-mut-CYC1-lacZ (nucleotide_mutation, Not assayed or wild type, reporter gene assay) PMID:12888492
